Structure: P2.aa
Species: Caenorhabditis elegans
Database: Alliance of Genome Resources curated wild-type expression
Description: post-embryonic cell of pedigree P2.aa
Identifier: WBbt:0007236
Parent terms: is a post-embryonic cell

Genes expressed here (1):
- pag-3 (Zinc finger protein GFI1 homolog pag-3): (Nematoda Life Stage, immunohistochemistry) PMID:11923211
